Relations of Homo sapiens CRIP2 in curated interaction databases, through Pathway Commons

CRIP2 interacts with ACOT6 (IntAct/BioGRID) [PMID 28514442]; ADK (BioGRID) [PMID 35831314]; AEN (IntAct/BioGRID) [PMID 28514442]; APP (BioGRID) [PMID 21832049]; ATN1 (IntAct/BioGRID/HPRD) [PMID 16713569]; ATP1B1 (IntAct/BioGRID) [PMID 21900206]; ATXN1 (IntAct/BioGRID) [PMID 23275563]; BAG3 (BioGRID) [PMID 23824909]; BCAR1 (IntAct) [PMID 28007913]; CDC42 (BioGRID) [PMID 31478661]; CUL3 (BioGRID) [PMID 35563538]; EFTUD2 (BioGRID) [PMID 28515276]; ERBB2 (IntAct/BioGRID) [PMID 31980649]; FBXW7 (BioGRID) [PMID 33658012]; FMNL2 (BioGRID) [PMID 33961781]; GADD45G (IntAct/BioGRID) [PMID 21900206]; GATA4 (HPRD) [PMID 12530967]; GATA6 (HPRD) [PMID 12530967]; HSPA1A (BioGRID) [PMID 32687490]; HSPA1B (BioGRID) [PMID 32687490]; HSPA7 (BioGRID) [PMID 32687490]; KLF10 (IntAct/BioGRID) [PMID 21900206]; LATS1 (BioGRID) [PMID 35941108]; MAPT (IntAct) [PMID 35063084]; MSC (BioGRID) [PMID 33961781].
CRIP2 interacts with MYC (BioGRID) [PMID 35013218]; MYCN (BioGRID) [PMID 35013218]; MYO1C (IntAct/BioGRID) [PMID 26496610]; NOTCH3 (BioGRID) [PMID 25356737]; OSGEP (IntAct/BioGRID) [PMID 21900206]; PAK4 (IntAct) [PMID 29100370]; PCYT2 (IntAct/BioGRID) [PMID 21900206]; PPT1 (BioGRID) [PMID 25865307, 26217791]; PRKG1 (HPRD) [PMID 10681529]; PTPN13 (HPRD) [PMID 12839623]; RAB11A (BioGRID) [PMID 37232246]; RAB25 (BioGRID) [PMID 37232246]; RELA (IntAct/DIP/BioGRID) [PMID 21540330, 35981571]; RIGI (BioGRID) [PMID 32513696]; RPN2 (BioGRID) [PMID 36168628]; RYBP (IntAct) [PMID 34316702]; SARNP (IntAct/BioGRID) [PMID 28514442, 33961781]; SMN1 (IntAct/BioGRID) [PMID 21900206]; SMN2 (IntAct/BioGRID) [PMID 21900206]; SNCA (BioGRID) [PMID 36634849]; SPRY2 (IntAct/BioGRID) [PMID 21900206]; SRF (HPRD) [PMID 12530967]; SSX1 (BioGRID) [PMID 33961781]; TGOLN2 (BioGRID) [PMID 35696571]; TK1 (IntAct/BioGRID) [PMID 21900206].
CRIP2 interacts with TRIM67 (BioGRID) [PMID 36215168]; WDR5 (BioGRID) [PMID 33022573]; ZRANB1 (BioGRID) [PMID 35944360].